# positive regulation of protein binding (GO:0032092)

Organism: Drosophila melanogaster
Source: FlyEnrichr library GO Biological Process GeneRIF
Set type: genes linked to the term through PubMed papers that mention both

Genes (24):
- 192347
- CycG (Cyclin G)
- dpp (decapentaplegic)
- zen (zerknullt)
- ey (eyeless)
- BEAF-32 (Boundary element-associated factor of 32kD)
- Ets21C (Ets at 21C)
- Sirt1 (Sirtuin 1)
- CrebA (Cyclic-AMP response element binding protein A)
- Rbfox1 (RNA-binding Fox protein 1)
- wit (wishful thinking)
- ninaE (neither inactivation nor afterpotential E)
- tkv (thickveins)
- Mad (Mothers against dpp)
- Su(H) (Suppressor of Hairless)
- Rab5 (Rab5)
- l(2)gl (lethal (2) giant larvae)
- gt (giant)
- brk (brinker)
- PIP4K (Phosphatidylinositol 5-phosphate 4-kinase)
- scrib (scribble)
- N (Notch)
- Pc (Polycomb)
- zld (zelda)
